Organism: Homo sapiens
Source: Harmonizome dataset DISEASES Text-mining Gene-Disease Association Evidence Scores
Set type: disease
Association: gene-disease associations from automated text-mining of biomedical literature
Measurement: association by text-mining

Genes (26):
PFAS, WDR45, BOLA3, WIPI1, GRID2, LIAS, GLRX5, RNASET2, GCSH, FA2H, GLDC, SNAP25, BOC, B4GALNT2, NSF, ATRX, GRIN2A, GRIN2B, MYOG, PER2, HEXA, PER1, MGP, NES, ASRGL1,
PLA2G1B

Gene set: alcohol-related neurodevelopmental disorder
A fetal alcohol spectrum disorder that results in central nervous system dysfunction and behavioral and/or cognitive deficits due to prenatal alcohol exposure. (Human Disease Ontology, DOID_0050667)
